# Carcinoid tumor

Organism: Homo sapiens
Source: Human Phenotype Ontology gene annotations

A tumor formed from the endocrine (argentaffin) cells of the mucosal lining of a variety of organs including the stomach and intestine. These cells are from neuroectodermal origin.

Genes with this phenotype in their diseases (8):
- ATRX (ATRX chromatin remodeler): Neuroendocrine tumor of stomach (ORPHA:100075, obligate)
- CDKN1B (cyclin dependent kinase inhibitor 1B): Multiple endocrine neoplasia type 1 (ORPHA:652, occasional); multiple endocrine neoplasia type 4 (OMIM:610755); Multiple endocrine neoplasia type 4 (ORPHA:276152, occasional)
- CDKN2B (cyclin dependent kinase inhibitor 2B): Multiple endocrine neoplasia type 1 (ORPHA:652, occasional)
- IFNG (interferon gamma): Tuberous sclerosis complex (ORPHA:805, very rare)
- MEN1 (menin 1): Multiple endocrine neoplasia type 1 (ORPHA:652, occasional); multiple endocrine neoplasia type 1 (OMIM:131100, 5/30)
- SDHD (succinate dehydrogenase complex subunit D): Carcinoid syndrome (ORPHA:100093, obligate)
- TSC1 (TSC complex subunit 1): Tuberous sclerosis complex (ORPHA:805, very rare)
- TSC2 (TSC complex subunit 2): Tuberous sclerosis complex (ORPHA:805, very rare)

Further genes annotated to more specific terms (2):
- LMNA (lamin A/C)
- APC (APC regulator of Wnt signaling pathway)

Identifier: HP:0100570
Synonyms: Carcinoid; Carcinoid tumour
Parent terms: is a Neuroendocrine neoplasm
Child terms with annotated genes: Small intestine carcinoid (2); Intestinal carcinoid (4); Pulmonary carcinoid tumor (6)
